CCDC137
Homo sapiens, Enrichr library huMAP

Set type: proteins that physically interact with the named protein or belong to its complex
Resource: http://proteincomplexes.org/

Genes (45):
NOP56, ZNF574, ZC3HAV1, RRP9, ZCCHC9, RPL7L1, LYAR, MPHOSPH10, GZF1, LARP1, GTPBP4, DHX57, NOP53, LARP7, FTSJ3, RRS1, RPL26, UPF1, ZCCHC3, ZNF771, TENT4B, DHX30, IMP4, PES1, DKC1,
DDX24, TSR1, RPL26L1, DDX27, MYBBP1A, IMP3, RPS5, STAU2, GNL3, REXO4, DDX10, NOP16, MRTO4, NSA2, RPF2, DDX56, RRP1B, RBM28, EBNA1BP2, DDX21
